GO term: corneal epithelial cell differentiation
Species: Rattus norvegicus
Database: Gene Ontology annotations
Description: The process in which a relatively unspecialized cell acquires specialized features of an corneal epithelial cell, any of the cells making up an corneal epithelium.
Identifier: GO:0160122
Parent terms: is a epithelial cell differentiation
Aspect: biological process
Evidence codes: ISO sequence orthology

Genes annotated directly (1):
- Cmtm6 (CKLF-like MARVEL transmembrane domain containing 6): acts upstream of or within, ISO
